Organism: Xenopus laevis
Source: Gene Ontology annotations
Aspect: molecular function
Evidence codes: IDA direct assay; IEA electronic annotation; IGI genetic interaction; ISS sequence or structural similarity

Genes annotated directly (3):
- rfx2.S (regulatory factor X2 S homeolog): enables, IDA PMID:24424412
- tet3.L (tet methylcytosine dioxygenase 3 L homeolog): enables, IGI with tet3.S PMID:23217707
- tet3.S (tet methylcytosine dioxygenase 3 S homeolog): enables, IGI with UniProtKB:K9JHZ4 PMID:23217707

Genes annotated directly: enables, IEA (70):
- tbx3.S (T-box 3 S homeolog)
- rbpj.L (recombination signal binding protein for immunoglobulin kappa J region L homeolog)
- tbxt.S (T-box transcription factor T S homeolog)
- pax6.S (paired box 6 S homeolog)
- hnf4g.L (hepatocyte nuclear factor 4 gamma L homeolog)
- e2f8.L (E2F transcription factor 8 L homeolog)
- pax6.L (paired box 6 L homeolog)
- nfe2l1.L (NFE2 like bZIP transcription factor 1 L homeolog)
- tbx22.S (T-box 22 S homeolog)
- tbx20.L (T-box 20 L homeolog)
- hnf4a.L (hepatocyte nuclear factor 4 alpha L homeolog)
- e2f5.S (E2F transcription factor 5 S homeolog)
- hnf4b.S (hepatocyte nuclear factor 4, beta S homeolog)
- gabpa.L (GA binding protein transcription factor subunit alpha L homeolog)
- nfat5.L (nuclear factor of activated T cells 5 L homeolog)
- nfe2l1.S (NFE2 like bZIP transcription factor 1 S homeolog)
- maz.L (MYC associated zinc finger protein L homeolog)
- tbxt.L (T-box transcription factor Tr L homeolog)
- tbx21.L (T-box 21 L homeolog)
- relb.L (v-rel avian reticuloendotheliosis viral oncogene homolog B L homeolog)
- gabpa.S (GA binding protein transcription factor subunit alpha S homeolog)
- vegt.L (vegt protein L homeolog)
- znf281.S (zinc finger protein 281 S homeolog)
- nfe2.S (nuclear factor, erythroid 2 S homeolog)
- e2f4.L (E2F transcription factor 4 L homeolog)
- e2f1.S (E2F transcription factor 1 S homeolog)
- nfe2l2.S (NFE2 like bZIP transcription factor 2 S homeolog)
- hnf4g.S (hepatocyte nuclear factor 4 gamma S homeolog)
- nfat5.S (nuclear factor of activated T cells 5 S homeolog)
- nr1d1.L (nuclear receptor subfamily 1 group D member 1 L homeolog)
- e2f5.L (E2F transcription factor 5 L homeolog)
- znf281.L (zinc finger protein 281 L homeolog)
- e2f3.S (E2F transcription factor 3 S homeolog)
- mga.L (MGA, MAX dimerization protein L homeolog)
- tbx4.L (T-box 4 L homeolog)
- e2f3.L (E2F transcription factor 3 L homeolog)
- tbx3.L (T-box 3 L homeolog)
- tbx5.L (T-box 5 L homeolog)
- e2f6.L (E2F transcription factor 6 L homeolog)
- hnf4a.S (hepatocyte nuclear factor 4 alpha S homeolog)
- zfhx3.L (zinc finger homeobox 3 L homeolog)
- tbx2.S (T-box 2 S homeolog)
- e2f6.S (E2F transcription factor 6 S homeolog)
- tbx15.L (T-box 15 L homeolog)
- tbx18.S (T-box 18 S homeolog)
- vegt.S (vegt protein S homeolog)
- tbx1.L (T-box 1 L homeolog)
- maz.S (MYC associated zinc finger protein S homeolog)
- e2f4.S (E2F transcription factor 4 S homeolog)
- tbx2.L (T-box 2 L homeolog)
- tbx18.L (T-box 18 L homeolog)
- zfhx3.S (zinc finger homeobox 3 S homeolog)
- relb.S (v-rel avian reticuloendotheliosis viral oncogene homolog B S homeolog)
- hnf4b.L (hepatocyte nuclear factor 4, beta L homeolog)
- tbxt.2.S (T, brachyury homolog, gene 2 S homeolog)
- e2f7.L (E2F transcription factor 7 L homeolog)
- e2f7.S (E2F transcription factor 7 S homeolog)
- rbpj.S (recombination signal binding protein for immunoglobulin kappa J region S homeolog)
- eomes.L (eomesodermin L homeolog)
- nfe2l3.S (NFE2 like bZIP transcription factor 3 S homeolog)
- tbx4.S (T-box 4 S homeolog)
- znf536.L (zinc finger protein 536 L homeolog)
- nfe2.L (nuclear factor, erythroid 2 L homeolog)
- tbx1.S (T-box 1 S homeolog)
- tbx5.S (T-box 5 S homeolog)
- nfe2l2.L (NFE2 like bZIP transcription factor 2 L homeolog)
- nfe2l3.L (NFE2 like bZIP transcription factor 3 L homeolog)
- tbx22.L (T-box 22 L homeolog)
- e2f1.L (E2F transcription factor 1 L homeolog)
- eomes.S (eomesodermin S homeolog)

Genes annotated directly: enables, ISS (7):
dhx9.L, foxo3.L, insm1.L, nkx2-5.S, rbmx.S, top1.L, znf750.L

Further genes annotated to more specific terms (11):
- myod1.L (myogenic differentiation 1 L homeolog)
- myod1.S (myogenic differentiation 1 S homeolog)
- prmt5.S (protein arginine methyltransferase 5 S homeolog)
- srf.L (serum response factor L homeolog)
- srf.S (serum response factor S homeolog)
- tcf12.L (transcription factor 12 (HTF4, helix-loop-helix transcription factors 4) L homeolog)
- tcf21.L (transcription factor 21 L homeolog)
- tcf3.L (transcription factor 3 L homeolog)
- usf1.S (upstream transcription factor 1 S homeolog)
- usf2.L (upstream transcription factor 2, c-fos interacting L homeolog)
- usf2.S (upstream transcription factor 2, c-fos interacting S homeolog)

GO term: RNA polymerase II cis-regulatory region sequence-specific DNA binding
Binding to a specific upstream regulatory DNA sequence (transcription factor recognition sequence or binding site) located in cis relative to the transcription start site (i.e., on the same strand of DNA) of a gene transcribed by RNA polymerase II.
Identifier: GO:0000978
Parent terms: is a RNA polymerase II transcription regulatory region sequence-specific DNA binding; is a cis-regulatory region sequence-specific DNA binding
Child terms with annotated genes: serum response element binding (2); E-box binding (9)
